# gustatory receptor neuron

Organism: Drosophila melanogaster
Source: Alliance of Genome Resources curated wild-type expression

Any neuron that is capable of some detection of chemical stimulus that is part of sensory perception of taste.

Genes expressed here (16):
- Gr66a (Gustatory receptor 66a): (adult stage, in situ reporter) PMID:11516643; (adult stage, in situ reporter) PMID:12971900; 1 more
- Gr22f (Gustatory receptor 22f): (adult stage, in situ reporter) PMID:11516643
- Gr28a (Gustatory receptor 28a): (adult stage, in situ reporter) PMID:18067151
- fru (fruitless): (adult stage, in situ reporter) PMID:23240029
- Gr32a (Gustatory receptor 32a): (adult stage, in situ reporter) PMID:18641642
- Gyc89Da (Guanylyl cyclase at 89Da): (third instar larval stage, in situ reporter) PMID:21350862
- Gyc89Db (Guanylyl cyclase at 89Db): (third instar larval stage, in situ reporter) PMID:21350862
- Poxn (Pox neuro): (adult stage, in situ reporter) PMID:23240029; (adult stage, in situ reporter) PMID:22682252; 3 more
- Gr68a (Gustatory receptor 68a): (adult stage, in situ reporter) PMID:12971900
- Gr22c (Gustatory receptor 22c): (adult stage, in situ reporter) PMID:11516643
- AkhR (Adipokinetic hormone receptor): (adult stage, in situ reporter) PMID:18805809
- Gr5a (Gustatory receptor 5a): (adult stage, in situ reporter) PMID:18356529
- Gr28b (Gustatory receptor 28b): (adult stage, in situ reporter) PMID:11516643; (adult stage, in situ reporter) PMID:18641642; 2 more
- Ir76b (Ionotropic receptor 76b): (adult stage, in situ reporter) PMID:39015148
- Gr22e (Gustatory receptor 22e): (adult stage, in situ reporter) PMID:11516643; (adult stage, in situ reporter) PMID:12971900; 1 more
- Gr59b (Gustatory receptor 59b): (adult stage, in situ reporter) PMID:11516643

Further genes annotated to more specific terms (102):
- alka (alkaliphile)
- anox (anorexia)
- dpr1 (defective proboscis extension response 1)
- dsx (doublesex)
- elav (embryonic lethal abnormal vision)
- fuss (fussel)
- Gr10a (Gustatory receptor 10a)
- Gr21a (Gustatory receptor 21a)
- Gr22a (Gustatory receptor 22a)
- Gr22b (Gustatory receptor 22b)
- Gr22d (Gustatory receptor 22d)
- Gr23a (Gustatory receptor 23a)
- Gr2a (Gustatory receptor 2a)
- Gr33a (Gustatory receptor 33a)
- Gr36b (Gustatory receptor 36b)
- Gr36c (Gustatory receptor 36c)
- Gr39a (Gustatory receptor 39a)
- Gr39b (Gustatory receptor 39b)
- Gr43a (Gustatory receptor 43a)
- Gr47b (Gustatory receptor 47b)
- Gr57a (Gustatory receptor 57a)
- Gr58b (Gustatory receptor 58b)
- Gr58c (Gustatory receptor 58c)
- Gr59a (Gustatory receptor 59a)
- Gr59c (Gustatory receptor 59c)
- Gr59d (Gustatory receptor 59d)
- Gr59e (Gustatory receptor 59e)
- Gr59f (Gustatory receptor 59f)
- Gr61a (Gustatory receptor 61a)
- Gr63a (Gustatory receptor 63a)
- Gr64a (Gustatory receptor 64a)
- Gr64b (Gustatory receptor 64b)
- Gr64c (Gustatory receptor 64c)
- Gr64e (Gustatory receptor 64e)
- Gr64f (Gustatory receptor 64f)
- Gr77a (Gustatory receptor 77a)
- Gr89a (Gustatory receptor 89a)
- Gr93a (Gustatory receptor 93a)
- Gr93b (Gustatory receptor 93b)
- Gr93c (Gustatory receptor 93c)
- Gr93d (Gustatory receptor 93d)
- Gr94a (Gustatory receptor 94a)
- Gr97a (Gustatory receptor 97a)
- Gr9a (Gustatory receptor 9a)
- Ir100a (Ionotropic receptor 100a)
- Ir10a (Ionotropic receptor 10a)
- Ir11a (Ionotropic receptor 11a)
- Ir20a (Ionotropic receptor 20a)
- Ir21a (Ionotropic receptor 21a)
- Ir25a (Ionotropic receptor 25a)
- Ir47a (Ionotropic receptor 47a)
- Ir48b (Ionotropic receptor 48b)
- Ir48c (Ionotropic receptor 48c)
- Ir51b (Ionotropic receptor 51b)
- Ir52a (Ionotropic receptor 52a)
- Ir52b (Ionotropic receptor 52b)
- Ir52c (Ionotropic receptor 52c)
- Ir52d (Ionotropic receptor 52d)
- Ir56a (Ionotropic receptor 56a)
- Ir56b (Ionotropic receptor 56b)
- Ir56c (Ionotropic receptor 56c)
- Ir56d (Ionotropic receptor 56d)
- Ir60b (Ionotropic receptor 60b)
- Ir60c (Ionotropic receptor 60c)
- Ir60d (Ionotropic receptor 60d)
- Ir60e (Ionotropic receptor 60e)
- Ir62a (Ionotropic receptor 62a)
- Ir67a (Ionotropic receptor 67a)
- Ir67b (Ionotropic receptor 67b)
- Ir67c (Ionotropic receptor 67c)
- Ir68a (Ionotropic receptor 68a)
- Ir7a (Ionotropic receptor 7a)
- Ir7b (Ionotropic receptor 7b)
- Ir7c (Ionotropic receptor 7c)
- Ir7d (Ionotropic receptor 7d)
- Ir7e (Ionotropic receptor 7e)
- Ir7f (Ionotropic receptor 7f)
- Ir7g (Ionotropic receptor 7g)
- Ir92a (Ionotropic receptor 92a)
- Ir93a (Ionotropic receptor 93a)
- Ir94a (Ionotropic receptor 94a)
- Ir94b (Ionotropic receptor 94b)
- Ir94c (Ionotropic receptor 94c)
- Ir94e (Ionotropic receptor 94e)
- Ir94f (Ionotropic receptor 94f)
- Ir94g (Ionotropic receptor 94g)
- Ir94h (Ionotropic receptor 94h)
- ktub (king tubby)
- mtt (mangetout)
- nompC (no mechanoreceptor potential C)
- pdm3 (pou domain motif 3)
- Pdp1 (PAR-domain protein 1)
- ppk23 (pickpocket 23)
- ppk25 (pickpocket 25)
- ppk28 (pickpocket 28)
- ppk29 (pickpocket 29)
- pros (prospero)
- sano (serrano)
- Tmc (Transmembrane channel-like)
- trpl (transient receptor potential-like)
- Ube3a (Ubiquitin protein ligase E3A)
- VGlut (Vesicular glutamate transporter)

Identifier: FBbt:00005927
Synonyms: GRN; GSN; gustatory sensory neuron
Parent terms: is a chemosensory neuron; is a gustatory system neuron
Child terms with annotated genes: sugar-sensing neuron (9); salt-sensing neuron (8); umami-sensing neuron (3); water-sensing neuron (1); adult gustatory receptor neuron (67); embryonic/larval gustatory receptor neuron (76); high salt/bitter-sensing neuron (18)
